monosaccharide metabolic process
Escherichia coli K-12, Gene Ontology annotations

The chemical reactions and pathways involving monosaccharides, the simplest carbohydrates. They are polyhydric alcohols containing either an aldehyde or a keto group and between three to ten or more carbon atoms. They form the constitutional repeating units of oligo- and polysaccharides.

Identifier: GO:0005996
Synonyms: monosaccharide metabolism
Parent terms: is a carbohydrate metabolic process; is a small molecule metabolic process
Child terms with annotated genes: hexose metabolic process (66); pentose metabolic process (22); L-ascorbic acid metabolic process (6); monosaccharide biosynthetic process (19); monosaccharide catabolic process (64); D-galacturonate metabolic process (7)
Aspect: biological process
Evidence codes: IBA biological aspect of ancestor; IEA electronic annotation

Genes annotated directly (1):
- galE (UDP-glucose 4-epimerase): involved in, IBA

Genes annotated directly: involved in, IEA (12):
- araA (L-arabinose isomerase)
- araD (L-ribulose-5-phosphate 4-epimerase AraD)
- fucA (L-fuculose-phosphate aldolase)
- fucI (L-fucose isomerase)
- fucU (L-fucose mutarotase)
- rbsD (D-ribose pyranase)
- rhaD (rhamnulose-1-phosphate aldolase)
- sgbE (L-ribulose-5-phosphate 4-epimerase SgbE)
- sgbU (putative L-xylulose 5-phosphate 3-epimerase)
- ulaE (L-ribulose-5-phosphate 3-epimerase UlaE)
- ulaF (L-ribulose-5-phosphate 4-epimerase UlaF)
- ygbL (putative 3-oxo-tetronate 4-phosphate decarboxylase YgbL)

Further genes annotated to more specific terms (87):
aceK, agp, aldA, alsE, alsK, araB, araC, dhaK, epd, fbaA, fbp, fdhF, fruK, fsaA, fsaB, fucK, fucO, galK, galM, galR, galT, galU, gapA, gcd, glpX,
gpmA, gpmM, gutQ, hycB, hycC, hycD, hycE, hycF, hycG, hyfB, hyfC, hyfD, hyfE, hyfF, hyfG, kdgK, kdsA, kdsB, kdsD, kduD, kduI, lldD, lyxK, maeA, manA,
mngB, pck, pfkA, pgi, pgk, ppc, ppsA, rbsK, rhaA, rhaB, rhaM, rhaR, rhaS, rpe, rpiA, rpiB, sdaA, sdaB, sgbH, tdcG, tpiA, ulaD, ulaG, uxaA, uxaB,
uxaC, xylA, xylB, xylF, xylG, xylH, ydjH, yggF, yidK, yihR, yphB, zwf
